Organism: Mus musculus
Source: Alliance of Genome Resources curated wild-type expression
Aspect: anatomical structure

Genes expressed here (38):
- Acta2: (TS25, RNA in situ) PMID:21905163; (TS25, RNA in situ)
- Actg2: (TS25, RNA in situ)
- Adgre1 (adhesion G protein-coupled receptor E1): (TS25, RNA in situ)
- Amhr2 (anti-Mullerian hormone type 2 receptor): (TS25, RNA in situ)
- Apobec2 (apolipoprotein B mRNA editing enzyme, catalytic polypeptide 2): (TS28, RNA in situ) PMID:23920106
- Apobec3 (apolipoprotein B mRNA editing enzyme, catalytic polypeptide 3): (TS28, RNA in situ) PMID:23920106
- Atp8a1 (ATPase phospholipid transporting 8A1): (TS28, knock-in reporter)
- Axin2 (axin 2): (TS25, RNA in situ)
- Axl (AXL receptor tyrosine kinase): (TS28, knock-in reporter)
- Bmi1 (Bmi1 proto-oncogene, polycomb ring finger): (TS25, RNA in situ)
- Cd24a (CD24a antigen): (TS25, RNA in situ)
- Cd34 (CD34 antigen): (TS27, RNA in situ); (TS25, RNA in situ)
- Chd2 (chromodomain helicase DNA binding protein 2): (TS28, RNA in situ) PMID:23920106
- Crabp1 (cellular retinoic acid binding protein I): (TS25, RNA in situ); (TS25, RNA in situ) PMID:21905163
- Dnmt1 (DNA methyltransferase 1): (TS28, RNA in situ) PMID:23920106; (TS28, RNA in situ); 1 more
- Dnmt3a (DNA methyltransferase 3A): (TS25, RNA in situ); (TS24, RNA in situ); 2 more
- Dnmt3b (DNA methyltransferase 3B): (TS26, RNA in situ); (TS27, RNA in situ); 1 more
- Fgf10 (fibroblast growth factor 10): (TS25, RNA in situ) PMID:21905163; (TS25, RNA in situ)
- Gsk3b (glycogen synthase kinase 3 beta): (TS28, knock-in reporter)
- Itga4 (integrin alpha 4): (TS25, RNA in situ)
- Kdm1a (lysine (K)-specific demethylase 1A): (TS25, RNA in situ); (TS28, RNA in situ)
- Kit (Kit proto-oncogene receptor tyrosine kinase): (TS25, RNA in situ)
- Krt20 (keratin 20): (TS25, RNA in situ)
- Lrp5 (low density lipoprotein receptor-related protein 5): (TS25, RNA in situ)
- Mbd2 (methyl-CpG binding domain protein 2): (TS25, RNA in situ)
- Mmp17 (matrix metallopeptidase 17): (TS28, knock-in reporter)
- Pelo (pelota mRNA surveillance and ribosome rescue factor): (TS25, RNA in situ)
- Pms2 (PMS1 homolog2, mismatch repair system component): (TS28, RNA in situ) PMID:23920106
- Ror1 (receptor tyrosine kinase-like orphan receptor 1): (TS25, RNA in situ)
- Smug1 (single-strand selective monofunctional uracil DNA glycosylase): (TS28, RNA in situ) PMID:23920106
- Snai2 (snail family zinc finger 2): (TS25, RNA in situ)
- Sox10 (SRY (sex determining region Y)-box 10): (TS25, RNA in situ)
- Tet1 (tet methylcytosine dioxygenase 1): (TS28, RNA in situ) PMID:23920106
- Tet2 (tet methylcytosine dioxygenase 2): (TS28, RNA in situ) PMID:23920106
- Wnt3a (WNT family member 3A): (TS25, RNA in situ)
- Wnt5b (WNT family member 5B): (TS25, RNA in situ)
- Wnt9a (WNT family member 9A): (TS25, RNA in situ)
- Wt1 (WT1 transcription factor): (TS25, RNA in situ)

Further genes annotated to more specific terms (14):
- Ptk2 (PTK2 protein tyrosine kinase 2)
- Rspo1 (R-spondin 1)
- Tdg (thymine DNA glycosylase)
- Aicda (activation-induced cytidine deaminase)
- Ebf3 (early B cell factor 3)
- Mbd4 (methyl-CpG binding domain protein 4)
- Rspo4 (R-spondin 4)
- Lrp6 (low density lipoprotein receptor-related protein 6)
- Wnt11 (WNT family member 11)
- Ung (uracil DNA glycosylase)
- Wnt5a (WNT family member 5A)
- Rac1 (Rac family small GTPase 1)
- Rspo3 (R-spondin 3)
- Ilf3 (interleukin enhancer binding factor 3)

Structure: muscle of vagina
The muscle of vagina (TS:24-TS:28) is the smooth muscle layer of the vagina. Marked by alpha smooth muscle actin.
Identifier: EMAPA:30997
Parent terms: part of vagina
Child terms with annotated genes: muscle of upper vagina (43); muscle of sinovaginal bulb (38)
